Disease: autosomal dominant cerebellar ataxia
Species: Homo sapiens
Database: GenCC gene-disease validity submissions
Identifier: MONDO:0020380

Genes (1):
- NPTX1 (neuronal pentraxin 1): limited (autosomal dominant, ClinGen) PMID:34788392 PMID:35285082
